positive regulation of fat cell differentiation
Mus musculus, Gene Ontology annotations

Any process that activates or increases the frequency, rate or extent of adipocyte differentiation.

Identifier: GO:0045600
Synonyms: positive regulation of adipocyte cell differentiation; positive regulation of adipocyte differentiation; up regulation of fat cell differentiation; up-regulation of fat cell differentiation; upregulation of fat cell differentiation
Parent terms: is a positive regulation of cell differentiation; is a regulation of fat cell differentiation
Regulates: positively regulates fat cell differentiation
Child terms with annotated genes: positive regulation of brown fat cell differentiation (18)
Aspect: biological process
Evidence codes: IBA biological aspect of ancestor; IDA direct assay; IEA electronic annotation; IGI genetic interaction; IMP mutant phenotype; ISO sequence orthology; ISS sequence or structural similarity

Genes annotated directly (51):
- Sav1 (salvador family WW domain containing 1): acts upstream of or within, IGI with Stk3 PMID:22292086
- Zc3h12a (zinc finger CCCH type containing 12A): involved in, IDA PMID:19666473; IEA; ISO; ISS PMID:22739135
- Zbtb7c (zinc finger and BTB domain containing 7C): acts upstream of or within, IMP PMID:22331133 | involved in, IEA
- Stk4 (serine/threonine kinase 4): acts upstream of or within, IGI with Stk3 PMID:22292086 | involved in, IEA
- Gdf3 (growth differentiation factor 3): involved in, IMP PMID:22223106
- Zbtb7b (zinc finger and BTB domain containing 7B): involved in, IEA
- Adig (adipogenin): involved in, IMP PMID:15567149; IMP PMID:16132694
- Bmp2 (bone morphogenetic protein 2): acts upstream of or within, IDA PMID:15175325
- Wif1 (Wnt inhibitory factor 1): acts upstream of or within, IDA PMID:12055200
- Lrp5 (low density lipoprotein receptor-related protein 5): involved in, IEA; ISO
- Wnt5b (WNT family member 5B): acts upstream of or within, IGI with Wnt3a PMID:15796911
- Medag (mesenteric estrogen dependent adipogenesis): involved in, IMP PMID:22510272
- Noct (nocturnin): involved in, IMP PMID:20498072
- Akt1 (Akt serine/threonine kinase 1): involved in, IEA; ISO
- Klf5 (Kruppel-like transcription factor 5): acts upstream of or within, IMP PMID:20719859
- Htr2a (5-hydroxytryptamine (serotonin) receptor 2A): acts upstream of or within, IMP PMID:20719859 | involved in, IEA
- Cmklr1 (chemerin chemokine-like receptor 1): involved in, IMP PMID:17635925
- Sfrp1 (secreted frizzled-related protein 1): acts upstream of or within, ISO PMID:12055200 | involved in, ISO
- Aamdc (adipogenesis associated Mth938 domain containing): acts upstream of or within, IDA PMID:22279136; IMP PMID:22279136 | involved in, IBA
- Wdfy2 (WD repeat and FYVE domain containing 2): involved in, IMP PMID:18388859; IBA; IEA; ISO
- Fndc3b (fibronectin type III domain containing 3B): acts upstream of or within, IDA PMID:15527760; IMP PMID:20493170
- Xbp1 (X-box binding protein 1): involved in, IMP PMID:23623498
- Cds1 (CDP-diacylglycerol synthase 1): involved in, IMP PMID:26946540
- Frzb (frizzled-related protein): acts upstream of or within, ISO PMID:12055200
- Ccdc3 (coiled-coil domain containing 3): acts upstream of or within, IDA PMID:25605713
- Tph1 (tryptophan hydroxylase 1): acts upstream of or within, IMP PMID:20719859
- Uchl3 (ubiquitin carboxyl-terminal esterase L3 (ubiquitin thiolesterase)): involved in, IDA PMID:19837878
- Asxl2 (ASXL transcriptional regulator 2): involved in, ISS; ISO
- Rarres2 (retinoic acid receptor responder (tazarotene induced) 2): involved in, IMP PMID:17635925
- Stk3 (serine/threonine kinase 3): acts upstream of or within, IGI with Stk4 PMID:22292086 | involved in, IEA
- Zfp36l1 (zinc finger protein 36, C3H type-like 1): involved in, IDA PMID:22701344
- Id2 (inhibitor of DNA binding 2): acts upstream of or within, IMP (occurs in white fat; positively regulates fat cell differentiation) PMID:18562627
- Sfrp2 (secreted frizzled-related protein 2): acts upstream of or within, ISO PMID:12055200
- Lpl (lipoprotein lipase): involved in, IEA; ISO
- Crebl2 (cAMP responsive element binding protein-like 2): involved in, IMP PMID:21728997
- Trpm4 (transient receptor potential cation channel, subfamily M, member 4): involved in, ISS; ISO
- Dkkl1 (dickkopf-like 1): acts upstream of or within, IDA PMID:12055200
- Sh3pxd2b (SH3 and PX domains 2B): involved in, IMP PMID:18959745; IMP PMID:27711054
- Carm1 (coactivator-associated arginine methyltransferase 1): involved in, IMP PMID:18188184
- Sirt6 (sirtuin 6): involved in, IMP PMID:28355567
- Pparg (peroxisome proliferator activated receptor gamma): involved in, IMP PMID:19324970; IDA PMID:21035761; ISO; IEA
- Syap1 (synapse associated protein 1): involved in, IMP PMID:23300339; IBA; IEA; ISO
- Dact1 (dishevelled-binding antagonist of beta-catenin 1): acts upstream of or within, IMP PMID:19073771
- Cebpa (CCAAT/enhancer binding protein alpha): acts upstream of or within, IDA PMID:10937998 | involved in, ISO
- Zfp385a (zinc finger protein 385A): acts upstream of or within, IMP PMID:18418387
- Tmem64 (transmembrane protein 64): involved in, IMP PMID:25979161
- Creb1 (cAMP responsive element binding protein 1): involved in, IGI with Crebl2 PMID:21728997
- Zfp36 (zinc finger protein 36): involved in, IDA PMID:22701344
- Htr2c (5-hydroxytryptamine (serotonin) receptor 2C): acts upstream of or within, IMP PMID:20719859 | involved in, IEA
- Snai2 (snail family zinc finger 2): acts upstream of or within, IGI with Pparg (positively regulates fat cell differentiation) PMID:17905753; IMP (occurs in white fat; positively regulates fat cell differentiation) PMID:17905753
- Cebpb (CCAAT/enhancer binding protein beta): involved in, IMP PMID:19324970

Genes annotated directly: involved in, ISO (5):
Axin2, Igf1, Lmo3, Sult1e1, Zbtb16

Shown not to apply (2):
- Adig : acts upstream of or within, IMP PMID:26427354
- Lmo3 : acts upstream of or within, IMP PMID:23823477

Further genes annotated to more specific terms (17):
Ptgs2, Fndc5, Sox13, Hnrnpu, Bmp7, Prdm16, Pim1, Tfe3, Vstm2a, Metrnl, Mecom, Mapk14, Cbx4, Rreb1, Napepld, Six1, Ffar4
